gamma-tubulin binding
Gallus gallus, Gene Ontology annotations

Binding to the microtubule constituent protein gamma-tubulin.

Identifier: GO:0043015
Synonyms: gamma tubulin binding
Parent terms: is a tubulin binding
Aspect: molecular function
Evidence codes: IBA biological aspect of ancestor; IEA electronic annotation

Genes annotated directly (3):
- BLOC1S2 (biogenesis of lysosomal organelles complex 1 subunit 2): enables, IBA; IEA
- NEDD1 (NEDD1 gamma-tubulin ring complex targeting factor): enables, IBA
- CDK5RAP2 (CDK5 regulatory subunit associated protein 2): enables, IBA; IEA

Genes annotated directly: enables, IEA (12):
BRCA2, CENPJ, CEP57, CEP70, DIXDC1, FEZ1, GIT1, NDRG1, OFD1, PAK1, RACGAP1, RAD51D

Genes annotated directly: enables, IEA; IBA (5):
TUBGCP2, TUBGCP3, TUBGCP4, TUBGCP5, TUBGCP6
